Organism: Homo sapiens
Source: miEAA, GO Annotations indirect mature

microRNAs (455):
hsa-miR-4643, hsa-miR-4458, hsa-miR-539-5p, hsa-miR-4292, hsa-miR-2467-3p, hsa-miR-200c-3p, hsa-miR-3190-5p, hsa-miR-6845-3p, hsa-miR-6792-3p, hsa-miR-637, hsa-miR-587, hsa-miR-6731-5p, hsa-miR-4768-5p, hsa-miR-548aa, hsa-miR-4645-3p, hsa-miR-202-3p, hsa-miR-3202, hsa-miR-548s, hsa-miR-218-5p, hsa-miR-412-3p, hsa-miR-4803, hsa-miR-548t-3p, hsa-miR-6844, hsa-miR-8060, hsa-miR-548z,
hsa-miR-520d-5p, hsa-miR-30a-5p, hsa-miR-125b-2-3p, hsa-miR-4632-3p, hsa-miR-5088-3p, hsa-miR-328-5p, hsa-miR-514b-3p, hsa-miR-181b-5p, hsa-miR-561-3p, hsa-miR-7160-5p, hsa-miR-149-3p, hsa-miR-520c-5p, hsa-miR-4433b-3p, hsa-miR-3671, hsa-miR-4760-5p, hsa-miR-7109-5p, hsa-miR-760, hsa-miR-483-3p, hsa-miR-3667-3p, hsa-miR-518c-5p, hsa-miR-4472, hsa-miR-520c-3p, hsa-miR-5589-5p, hsa-miR-4747-5p, hsa-miR-6785-5p,
hsa-miR-3130-5p, hsa-miR-526a-5p, hsa-miR-26b-5p, hsa-miR-5010-5p, hsa-miR-4753-3p, hsa-miR-3614-3p, hsa-miR-1207-5p, hsa-miR-515-5p, hsa-miR-765, hsa-miR-1273h-5p, hsa-miR-519d-3p, hsa-miR-6828-5p, hsa-miR-1910-3p, hsa-miR-302b-3p, hsa-miR-6873-3p, hsa-miR-3978, hsa-miR-512-3p, hsa-miR-25-3p, hsa-miR-1-3p, hsa-miR-7111-5p, hsa-miR-1295b-5p, hsa-miR-15a-5p, hsa-miR-650, hsa-miR-6867-5p, hsa-miR-6739-3p,
hsa-miR-3136-3p, hsa-miR-421, hsa-miR-21-5p, hsa-miR-6756-5p, hsa-miR-526b-3p, hsa-miR-6783-5p, hsa-miR-185-5p, hsa-miR-4516, hsa-miR-195-5p, hsa-miR-520h, hsa-miR-8061, hsa-miR-3913-5p, hsa-miR-6780a-5p, hsa-miR-2355-5p, hsa-miR-1912-3p, hsa-miR-6764-5p, hsa-miR-615-3p, hsa-miR-873-3p, hsa-miR-6893-5p, hsa-miR-6506-5p, hsa-miR-6733-5p, hsa-miR-3176, hsa-miR-34a-5p, hsa-miR-519b-5p, hsa-miR-455-3p,
hsa-miR-1182, hsa-miR-4784, hsa-miR-519c-5p, hsa-miR-1276, hsa-miR-1301-3p, hsa-miR-3157-5p, hsa-miR-2392, hsa-miR-4731-5p, hsa-miR-6749-3p, hsa-miR-607, hsa-miR-503-3p, hsa-miR-619-5p, hsa-miR-3124-3p, hsa-miR-449b-5p, hsa-miR-92a-3p, hsa-miR-6878-5p, hsa-miR-4287, hsa-miR-4691-5p, hsa-miR-3148, hsa-miR-100-5p, hsa-miR-6721-5p, hsa-miR-6124, hsa-miR-3689a-3p, hsa-miR-7515, hsa-miR-19a-3p,
hsa-miR-6730-5p, hsa-miR-488-3p, hsa-miR-29c-5p, hsa-miR-3689c, hsa-miR-4252, hsa-miR-411-5p, hsa-miR-548aw, hsa-miR-6799-5p, hsa-miR-224-5p, hsa-miR-5584-5p, hsa-miR-127-5p, hsa-miR-23b-3p, hsa-miR-3154, hsa-miR-6870-5p, hsa-let-7f-2-3p, hsa-miR-31-5p, hsa-miR-4635, hsa-miR-423-5p, hsa-miR-1279, hsa-miR-186-5p, hsa-miR-520a-3p, hsa-miR-16-5p, hsa-miR-1468-3p, hsa-miR-548au-3p, hsa-miR-940,
hsa-miR-3922-3p, hsa-miR-4789-5p, hsa-miR-6507-3p, hsa-miR-4495, hsa-miR-877-3p, hsa-miR-181c-5p, hsa-miR-8067, hsa-miR-1236-5p, hsa-miR-642a-3p, hsa-miR-20a-5p, hsa-miR-6838-3p, hsa-miR-4694-3p, hsa-miR-4271, hsa-miR-367-3p, hsa-miR-500a-3p, hsa-miR-361-5p, hsa-miR-939-3p, hsa-let-7a-5p, hsa-miR-452-3p, hsa-miR-1321, hsa-miR-4668-5p, hsa-miR-4262, hsa-miR-19b-3p, hsa-miR-125a-5p, hsa-miR-192-5p,
hsa-miR-3184-5p, hsa-miR-548n, hsa-miR-5681a, hsa-miR-3612, hsa-miR-193b-3p, hsa-miR-484, hsa-miR-346, hsa-miR-5685, hsa-miR-548ah-5p, hsa-miR-448, hsa-let-7e-5p, hsa-miR-34c-5p, hsa-miR-30a-3p, hsa-miR-377-5p, hsa-miR-7977, hsa-miR-183-5p, hsa-miR-3160-3p, hsa-miR-6077, hsa-miR-523-5p, hsa-miR-6885-5p, hsa-miR-1827, hsa-miR-4482-5p, hsa-miR-518f-5p, hsa-miR-4284, hsa-miR-10a-5p,
hsa-miR-4270, hsa-miR-1307-3p, hsa-miR-3122, hsa-miR-518e-5p, hsa-miR-4704-3p, hsa-miR-1185-2-3p, hsa-miR-522-5p, hsa-miR-4500, hsa-miR-98-5p, hsa-miR-6753-5p, hsa-miR-1206, hsa-miR-766-3p, hsa-miR-1343-3p, hsa-miR-15b-5p, hsa-miR-4434, hsa-miR-6516-5p, hsa-miR-548d-3p, hsa-miR-6791-5p, hsa-miR-181a-5p, hsa-miR-6779-3p, hsa-miR-4476, hsa-miR-4325, hsa-miR-130b-5p, hsa-miR-6833-3p, hsa-miR-106b-5p,
hsa-miR-4764-5p, hsa-miR-548at-5p, hsa-miR-4725-3p, hsa-miR-215-5p, hsa-miR-139-3p, hsa-miR-4524b-3p, hsa-miR-345-5p, hsa-miR-651-3p, hsa-miR-1909-3p, hsa-miR-497-3p, hsa-miR-507, hsa-miR-6742-3p, hsa-miR-4447, hsa-miR-92b-3p, hsa-miR-142-3p, hsa-miR-593-3p, hsa-miR-520e-3p, hsa-miR-520b-3p, hsa-miR-363-3p, hsa-miR-18a-5p, hsa-miR-6739-5p, hsa-miR-330-3p, hsa-miR-548q, hsa-miR-372-3p, hsa-miR-518d-5p,
hsa-miR-6815-5p, hsa-miR-4274, hsa-miR-519d-5p, hsa-miR-4441, hsa-miR-4789-3p, hsa-miR-548an, hsa-miR-124-3p, hsa-miR-6779-5p, hsa-miR-302a-3p, hsa-miR-3191-5p, hsa-miR-6734-5p, hsa-let-7g-5p, hsa-miR-324-3p, hsa-miR-3153, hsa-miR-4257, hsa-miR-4537, hsa-miR-140-3p, hsa-miR-548h-3p, hsa-miR-519a-5p, hsa-miR-128-3p, hsa-miR-23a-3p, hsa-miR-519e-5p, hsa-miR-3150b-3p, hsa-miR-3174, hsa-let-7b-5p,
hsa-miR-4723-5p, hsa-miR-520d-3p, hsa-miR-6832-3p, hsa-miR-8085, hsa-miR-943, hsa-miR-6782-5p, hsa-miR-6764-3p, hsa-miR-5582-5p, hsa-miR-6887-5p, hsa-miR-4651, hsa-miR-31-3p, hsa-miR-423-3p, hsa-miR-3650, hsa-miR-511-3p, hsa-miR-302e, hsa-miR-5695, hsa-miR-6783-3p, hsa-miR-32-5p, hsa-miR-17-5p, hsa-miR-6511a-5p, hsa-miR-570-3p, hsa-miR-8485, hsa-miR-4652-5p, hsa-miR-6876-5p, hsa-miR-374b-5p,
hsa-miR-376a-5p, hsa-miR-4743-5p, hsa-miR-491-5p, hsa-miR-30b-3p, hsa-miR-3689b-3p, hsa-let-7f-5p, hsa-miR-1227-3p, hsa-miR-8054, hsa-miR-548ap-3p, hsa-miR-520g-3p, hsa-miR-5089-5p, hsa-miR-548aj-5p, hsa-miR-3680-5p, hsa-miR-7703, hsa-miR-20b-5p, hsa-miR-4297, hsa-miR-6865-5p, hsa-miR-330-5p, hsa-miR-375-3p, hsa-miR-6722-3p, hsa-miR-6795-5p, hsa-miR-7845-5p, hsa-miR-4690-3p, hsa-miR-524-5p, hsa-miR-4436a,
hsa-miR-331-3p, hsa-miR-548k, hsa-miR-608, hsa-miR-605-3p, hsa-miR-6852-5p, hsa-miR-6794-5p, hsa-miR-335-5p, hsa-miR-30c-1-3p, hsa-miR-6788-5p, hsa-miR-93-5p, hsa-miR-326, hsa-miR-876-3p, hsa-miR-449a, hsa-miR-7-5p, hsa-miR-4777-5p, hsa-miR-5581-5p, hsa-miR-155-5p, hsa-miR-6883-5p, hsa-let-7d-5p, hsa-miR-1229-3p, hsa-miR-4786-5p, hsa-miR-4738-5p, hsa-miR-4261, hsa-miR-137-3p, hsa-miR-548f-5p,
hsa-miR-222-3p, hsa-miR-6889-3p, hsa-miR-4531, hsa-miR-6769b-5p, hsa-miR-4735-3p, hsa-miR-3609, hsa-miR-7106-5p, hsa-miR-514a-3p, hsa-miR-6513-5p, hsa-miR-1914-3p, hsa-miR-6853-3p, hsa-miR-320a-3p, hsa-miR-1275, hsa-miR-4756-5p, hsa-miR-6835-3p, hsa-miR-6766-5p, hsa-miR-767-5p, hsa-miR-1911-3p, hsa-miR-3192-5p, hsa-miR-548av-5p, hsa-let-7i-5p, hsa-miR-6808-5p, hsa-miR-4475, hsa-miR-545-5p, hsa-miR-625-5p,
hsa-miR-4422, hsa-miR-4455, hsa-miR-4716-3p, hsa-miR-548x-5p, hsa-miR-106a-5p, hsa-miR-503-5p, hsa-miR-1915-3p, hsa-miR-1265, hsa-miR-34b-3p, hsa-miR-181d-5p, hsa-miR-4763-3p, hsa-miR-323a-5p, hsa-miR-1267, hsa-miR-4524a-3p, hsa-miR-4685-3p, hsa-miR-204-5p, hsa-miR-6086, hsa-miR-5196-5p, hsa-miR-5000-3p, hsa-miR-887-5p, hsa-miR-7155-3p, hsa-miR-4726-3p, hsa-miR-6780b-5p, hsa-miR-8069, hsa-miR-450a-1-3p,
hsa-miR-6716-5p, hsa-miR-30c-2-3p, hsa-miR-3179, hsa-miR-18b-5p, hsa-miR-6499-3p, hsa-miR-6756-3p, hsa-miR-4665-5p, hsa-miR-654-5p, hsa-miR-194-3p, hsa-miR-4739, hsa-miR-548ac, hsa-miR-6503-3p, hsa-miR-361-3p, hsa-miR-9-5p, hsa-miR-548bb-3p, hsa-miR-5698, hsa-miR-642b-3p, hsa-miR-186-3p, hsa-miR-302c-3p, hsa-miR-211-5p, hsa-miR-6760-5p, hsa-miR-6508-5p, hsa-miR-373-3p, hsa-miR-221-3p, hsa-miR-3926,
hsa-miR-211-3p, hsa-miR-5703, hsa-miR-302d-3p, hsa-miR-6769a-5p, hsa-miR-5693, hsa-miR-342-3p, hsa-miR-505-3p, hsa-miR-6798-5p, hsa-miR-485-5p, hsa-miR-3171, hsa-miR-1185-1-3p, hsa-miR-502-5p, hsa-miR-6738-5p, hsa-miR-365a-3p, hsa-miR-5093, hsa-miR-1252-5p, hsa-miR-6825-5p, hsa-let-7c-5p, hsa-miR-4728-5p, hsa-miR-486-3p, hsa-miR-6754-3p, hsa-miR-548g-5p, hsa-miR-5194, hsa-miR-6824-3p, hsa-miR-541-3p,
hsa-miR-6754-5p, hsa-miR-4525, hsa-miR-557, hsa-miR-885-5p, hsa-miR-4785

microRNA set: monoubiquitinated histone deubiquitination (GO:0035521)
